endometriosis of pelvic peritoneum
Xenopus tropicalis, Alliance of Genome Resources disease annotations

A female reproductive system disease characterized by the growth of endometrial tissue that is located in the pelvic peritoneum.

Identifier: DOID:11429
Parent terms: is a endometriosis
Evidence codes: IEA electronic annotation

Associated genes (1):
- cd68 (CD68 molecule): marker via orthology, IEA based on CD68 (Hsa)
